# putrescine catabolic process

Organism: Homo sapiens
Source: Gene Ontology annotations
Aspect: biological process
Evidence codes: IDA direct assay; IEA electronic annotation

The chemical reactions and pathways resulting in the breakdown of putrescine, 1,4-diaminobutane; putrescine is the metabolic precursor of spermidine and spermine.

Genes annotated directly (2):
- PAOX (polyamine oxidase): involved in, IDA PMID:16354669
- SAT1 (spermidine/spermine N1-acetyltransferase 1): involved in, IEA

Identifier: GO:0009447
Synonyms: putrescine breakdown; putrescine catabolism; putrescine degradation
Parent terms: is a polyamine catabolic process; is a putrescine metabolic process
